Gene set: CAMK4
Species: Homo sapiens
Database: Harmonizome dataset PhosphoSitePlus Substrates of Kinases
Description: calcium/calmodulin-dependent protein kinase IV. The product of this gene belongs to the serine/threonine protein kinase family, and to the Ca(2+)/calmodulin-dependent protein kinase subfamily. This enzyme is a multifunctional serine/threonine protein kinase with limited tissue distribution, that has been implicated in transcriptional regulation in lymphocytes, neurons and male germ cells. [provided by RefSeq, Jul 2008] (NCBI Entrez Gene Database, 814)
Link: http://www.ncbi.nlm.nih.gov/gene/814
Set type: kinase
Association: substrate-kinase associations from low-throughput or high-throughput phosphoproteomics data
Measurement: association by data aggregation

Genes (9):
CAMK2A, CREB1, CREBBP, HDAC5, HNRNPL, IL6ST, PHB2, RELA, STMN1
